Organism: Arabidopsis thaliana
Source: Gene Ontology annotations
Aspect: cellular component
Evidence codes: IEA electronic annotation

Genes annotated directly: part of, IEA (10):
- AT2G16510 (ATPase, F0/V0 complex, subunit C protein)
- AT2G25610 (ATPase, F0/V0 complex, subunit C protein)
- AT4G32530 (ATPase, F0/V0 complex, subunit C protein)
- AtMg00040
- atp9 (ATPase subunit 9)
- atpH (ATP synthase CF0 C subunit)
- AVA-P1 (ATPase, F0/V0 complex, subunit C protein)
- AVA-P2 (ATPase, F0/V0 complex, subunit C protein)
- AVA-P4 (vacuolar H+-pumping ATPase 16 kDa proteolipid subunit 4)
- VHA-C3 (vacuolar-type H[+]-ATPase C3)

Further genes annotated to more specific terms (7):
AT3G28710, AT3G28715, AT4G26710, AT5G55290, VHA-A1, VHA-A2, VHA-A3

GO term: proton-transporting two-sector ATPase complex, proton-transporting domain
A protein complex that forms part of a proton-transporting two-sector ATPase complex and carries out proton transport across a membrane. The proton-transporting domain (F0, V0, or A0) includes integral and peripheral membrane proteins.
Identifier: GO:0033177
Parent terms: is a membrane protein complex; part of proton-transporting two-sector ATPase complex
Child terms with annotated genes: proton-transporting V-type ATPase, V0 domain (14)
